Organism: Mus musculus
Source: Mouse Genome Informatics, Mammalian Phenotype annotations of single-gene genotypes

Genes whose perturbation gives this phenotype (8):
- Adam15 (ADAM metallopeptidase domain 15): Adam15<tm2.1Bbl>/Adam15<tm2.1Bbl> PMID:25249606
- Col4a1 (collagen, type IV, alpha 1): Col4a1<deltaex40>/Col4a1<+> PMID:21625620
- Fkrp (fukutin related protein): Fkrp<tm1Itl>/Fkrp<tm1Itl> PMID:20675713
- Impdh1 (inosine monophosphate dehydrogenase 1): Impdh1<m1Btlr>/Impdh1<m1Btlr>
- Lama1 (laminin, alpha 1): Lama1<nmf223>/Lama1<nmf223> PMID:20048158
- Lamb2 (laminin, beta 2): Lamb2<tm1Jrs>/Lamb2<tm1Jrs> PMID:17711601
- Pomgnt1 (protein O-linked mannose beta 1,2-N-acetylglucosaminyltransferase): Pomgnt1<Gt(OST179231)Lex>/Pomgnt1<Gt(OST179231)Lex> PMID:23454088
- Pxdn (peroxidasin): Pxdn<mhdakta048>/Pxdn<mhdakta048> PMID:24895407

Phenotype: abnormal retina inner limiting membrane morphology
any structural anomaly of the row of fused Muller cell processes and astrocytes that separates the retinal nerve fiber layer from the vitreous
Identifier: MP:0010235
Synonyms: abnormal retina ILM morphology; abnormal retina internal limiting lamina morphology; abnormal retina internal limiting membrane morphology; abnormal retinal ILM morphology; abnormal retinal inner limiting membrane morphology; abnormal retinal internal limiting lamina morphology
Parent terms: is a abnormal retina morphology
